coronary artery disease;
Homo sapiens, Harmonizome dataset GAD Gene-Disease Associations

An artery disease that is characterized by plaque building up along the inner walls of the arteries of the heart resulting in a narrowing of the arteries and a reduced blood supply to the cardiac muscles. (Human Disease Ontology, DOID_3393)

Set type: disease
Association: gene-disease associations curated from genetic association studies
Measurement: genetic association by data aggregation from genome-wide association and other genetic association studies

Genes (51):
CETP PLA2G2A ICAM1 ALOX5AP APOE FGB CXCL8 GP1BA SERPINE1 PEAR1 C12orf43 OLR1 CYP4A11 CELSR2 MRTFA SLCO1B1 AGT ITGB3 CYP2C9 PSMA6 MCPH1 ARID5B PON2 MTHFR APOA5
CYP2J2 ACE BLVRA LIPC F5 ESR1 GSTT1 F2 SLC22A3 APOA1 UGT1A1 LPAL2 PON1 PSRC1 IL6 ADAM17 LPA LPL SELE GSTM1 AGTR1 CX3CR1 HNF1A TNF HMOX1
ADIPOQ
